# PMC3206369__F1

Organism: Homo sapiens
Source: Harmonizome dataset PFOCR Pathway Figure Associations 2024
Set type: pathway
Association: protein-pathway associations extracted from figures in published literature
Measurement: association by literature curation

Primary phosphatases function as tumor suppressors and their signaling pathways (Pathway Figure Optical Character Recognition, )

Genes (8):
- CTNNB1 (catenin beta 1)
- INPP4B (inositol polyphosphate-4-phosphatase type II B)
- MTOR (mechanistic target of rapamycin kinase)
- MYC (MYC proto-oncogene, bHLH transcription factor)
- PI3 (peptidase inhibitor 3)
- PTEN (phosphatase and tensin homolog)
- RHEB (Ras homolog, mTORC1 binding)
- TSC2 (TSC complex subunit 2)

Study: PMC3206369
Link: https://pfocr.wikipathways.org/figures/PMC3206369__F1.html
